ESR1 (estrogen receptor 1)
Homo sapiens, RegNetwork

Targets (921):
MYC, HES1, E2F1, CDKN1B, LHFPL7, PARD3, ERBB2, GCM1, FAM174B, CYP1B1, CAP2, PRMT2, CCDC85B, CGA, VEPH1, USP8, CDHR5, LRRC38, SRGN, DYNC2H1, NOS1, PGF, MEOX1, ZNF398, FBXW9,
SLC16A3, RPL3L, OTUD7B, NQO1, KLHL14, CLMB, KRT80, MIR4673, NR2F6, MYADM, TFF1, SLC48A1, KCNH7, CNNM4, STUB1, DDX23, LINC02870, KEAP1, FSIP1, LINC00838, STMN1, PSG9, RGS3, MSMO1, SCGB1D2,
GLG1, PTPN6, CITED1, SCGB3A1, WNT11, RARA, ANXA6, NXNL2, SHROOM1, PIK3R3, KRT18, CTDP1, COPS5, ACADVL, VGLL4, MIR3614, ISL1, TSSK3, PPARGC1B, RNF123, TMEM132A, CCNH, PXT1, OAZ2, RHEX,
TSC2, ITGB8, FBXW4P1, SMG1P3, AGER, PHF5A, CDH1, ZMAT2, TDG, PTPN1, KCTD8, EEF1G, COL6A4P2, SEMA3B, WWC1, WIPI1, ZMAT4, TREX2, NAGPA, MIR1234, GET4, TSR3, NUDT19, HSPB8, PRKACA,
PSG1, TSC22D3, TUBA1B, NR2C2, PLAC1, SMPD3, HSP90AA1, OR51B5, MTA3, SLC22A5, TGFA, PARD6B, UBE2I, MAP4K3, ADAM23, LHX4, TEN1, PSMF1, GTF2A1, CCSER1, FASTKD5, ITGB1, CACNG1, ENPEP, HMBOX1,
FUT2BP, CNTFR-AS1, HOXA10, APOLD1, EGOT, UNC5D, MYO15A, APOE, NUDCD1, ZBTB17, TYMS, CHMP3, POU2F1, CGN, TMEM256, PANK4, GTF2B, SLC38A3, ASPDH, PTPRG, EGFR, CDK4, SMARCD3, UGT1A4, SLC26A6,
CCN1, THRB, SEPTIN9, MIR3666, GADD45B, FBRS, TUBB, AVP, NGF, NCOA6, WWP2, MAPKBP1, LOC100507346, TUBGCP4, STAT5A, H3-3A, NRF1, ICA1, ZBTB16, NDUFS2, CGREF1, SIAH2, CHST14, CYB561D1, LINC00312,
PHACTR1, CASP7, NALF1, FOXO4, DOK7, ITGA2, SLC4A7, B4GALNT2, TRIM62, EVX2, STRN, CTNNB1, SATB2, CCNT1, CCND1, JUN, ENKUR, VASN, MYH7B, YWHAH, ANXA9, TGM1, AMH, MACROD1, MIR4688,
SHISA8, NFKBIL1, PRLHR, IFNAR1, LRCH4, INHBE, WBP2, DUT, MIR1226, TBC1D10A, LRRC8B, RCOR2, THBD, RHOG, LINC00324, PRDM6, ANGPTL6, ARFGAP2, SERPINB9, BCL2, GADD45A, UGT2B15, SERPINE1, MYEOV, MID1,
KLHL34, FBXL19, CAD, NR5A2, TERT, EVI5, SOX15, CLOCK, GRB2, SMARCA4, SCAF4, POU4F2, HEXIM1, ALKBH4, CCDC97, OR10G2, MIR124-2HG, ATP5F1A, HTRA2, LTF, SIN3B, SLIT3, KMT2D, TFAP2C, FAM86B3P,
TDRD1, NBPF1, GASK1A, DMWD, RELA, LAMA1, BLM, HDAC7, AHR, AR, CNNM3, RPP21, NSD1, JAK2, SOS1, MAP6D1, TARBP2, DGKH, PIAS3, D2HGDH, PRPF6, ROCK1P1, MIR3187, WBP1L, CA12,
SH3RF3, RET, ESPNP, SMARCE1, EGR2, MOCS1, ESRRA, WNT10A, TRIM48, IER3, IL10, AMHR2, G6PC1, SGK3, SIDT2, NCOA7, NR2F2, MOB2, KAT6A, RBP5, FAM86JP, SLC26A9, ASIC4, CPT1B, LRRC74B,
PTMA, KRT13, LIF, CROCCP2, SOCS5, A1CF, ARL3, SCNN1A, CLCF1, CDCA3, LRRC25, ARHGEF19, TMEM45B, MIR22HG, MED13L, ARHGEF25, CDK5, TMEM119, C1orf74, PSMC5, CUEDC2, MIR608, GADD45G, NFKB1, SERPINB5,
REXO4, PRRT3-AS1, SCARNA10, TMEM63A, MACC1, CDKN1A, NCOR2, ZMYM3, KAZN, MN1, TNK2, ASPA, RNF14, PMAIP1, FOS, NES, DNMT3A, MKNK2, GCOM1, RERG, RHNO1, SCART1, ALG10, FLII, MIR4260,
ATG9B, HOTTIP, TIMP4, NOS2, MLST8, SLC7A5, ATAD2, FKBP2, OLFML3, TPP1, SLC7A5P2, MIR5196, COX14, INPPL1, OXA1L, RASGRF1, PTPRJ, CAMK2D, UNC45B, NEDD9, KCTD12, TUG1, FHL5, MOCS3, ADAMTSL5,
PA2G4P4, HMGCS1, PSCA, MNAT1, SMARCA1, MMP13, SUGCT, DNTTIP2, GNAI1, PRCC, COX6C, TACSTD2, HOXD12, NT5E, RPS21, KAT5, ANKRD40, CDK10, IFRD2, MRPS2, C16orf90, FABP3, SLC38A7, TRIP4, PCYT2,
KIF1C, GSK3A, MIR3659, CRBN, UCKL1, ALDOA, CCNA2, LIMA1, MTCH2, CARD10, RASIP1, LCN8, ARNT, SLC39A8, POLD4, IGFBP4, FAM13C, FHL2, HES2, SLC7A5P1, DDX51, ADGRG1, RPS6KA1, KRT37, NUFIP2,
TAP2, SMARCA2, TBC1D30, APBB3, TAC3, TIMM10, TNNT3, CLSTN3, NDUFS3, MOSPD1, PPM1J, GTF2H1, NDUFC1, LINC00663, RANBP10, CRYZ, TMEM256-PLSCR3, UNK, ZBTB40, FYB2, NDST1, PLCG1, RTN2, TIPARP, SMAD2,
AGAP2, NDUFA11, TEX19, C3, SLC30A9, AKT2, MIDEAS, MAB21L4, NR4A3, USF2, H1-9P, SCT, CHD9, CXCL12, SLC34A2, APPL1, FLT1, CACNB2, ALG10B, ADCY5, FST, JPH2, PGPEP1, PPRC1, ALPP,
FOXP1, PHB2, ARRDC5, MEGF8, TP53, ACD, P2RY2, GRM3, FKBP4, NOL4L-DT, MIR103B2, CYP19A1, RAVER1, BOLL, LINC00261, RING1, ARHGEF15, TEX13C, THRA, WWC2, ABL1, GREB1, RGS10, RAPGEF3, LOXL4,
XKR7, MEF2C, TEN1-CDK3, MVP, BDNF, PPARGC1A, F12, NR2C1, MIR759, PTPN13, RLIM, REN, JOSD2, FLOT1, PIK3CA, JUNB, POLR1B, FANK1, ERG, KAT2B, PRLH, MAPK1, NELFB, BTG2, KCTD11,
SKIL, TAP1, CNPPD1, SH2D6, SHANK1, GPSM2, UBOX5, PAIP1, SMAD3, TRPV1, MIR1469, GDPD2, NR3C2, SLC35F6, CD24, MIER1, NDRG2, MIR3155B, BCL6, LRFN4, MEP1B, TNFRSF11B, PPIP5K1, ANKRD1, DFFB,
OXT, HSPB1, ITGB3BP, RBFOX2, TRRAP, APOA1, B9D1, ACTR1A, SLITRK2, CCDC85C, EDN1, EBAG9, SP1, AKT1, SHFL, ARHGAP23, PRR5, STARD10, NCS1, NCOA2, S100A16, KBTBD6, SNORD96B, UNC119, THY1,
PELP1, THNSL1, G0S2, CALCOCO1, ESR2, SEMA4G, SLC47A2, RPS6KA3, NR1H4, SLC32A1, ANKRD30BL, PGCKA1, RUNX2, TBX6, TSPAN7, AMIGO1, SNRNP48, CAV2, LCP1, PMP22, XKR8, KIF1A, PHOX2A, NLE1, CREBBP,
CRHBP, MSI2, UBE2L3, AMOTL2, MYCNOS, LDB1, HCN2, POLRMT, KCNJ2-AS1, CLIP1, RASSF5, BAG1, RALGAPA2, MMS19, SFXN2, TRIM28, ESPN, MST1, TOB1, YWHAQ, MMP26, INTS9, CREB5, ANGPTL4, SERPINA6,
INTS6, MICOS10, TLX3, UBQLN4, CHUK, PRR5-ARHGAP8, FOXO1, FDXR, DLX3, MIR637, MGAT1, DCT, HSPA4, VWA3B, MIR3917, POU1F1, MDM2, CCN5, SLC9A7, DNAJC5B, TBC1D8, COA3, ACVR1C, NCOR1, IGSF1,
NOL4L, NOS3, ZNF516, NEAT1, UBE3A, CSPG4P1Y, TBP, TMEM115, CYP1A1, RXRA, PAK6, USF1, MIR3132, CAV1, PIAS1, SNORA19, MIR22, MSMB, OSGIN1, CTSD, EHMT1, PAK1, SAFB2, USP19, KRT19,
VEGFA, CSNK2B, CDK7, MAPK14, COL9A3, SCHIP1, SECTM1, MIR182, KIRREL2, SNORA11B, MIR186, DEF6, PPP1R14D, SERBP1, CDC25B, LSM2, CCDC6, PNRC2, AKAP13, ZBTB32, GAS2L1, HES5, ABHD11, TOR2A, PIGW,
SLC25A36, ZNF3, PRDM2, TNP2, RNF4, HS6ST2, CCDC186, PLD2, SEMA5B, ATP5PD, LINC00160, NR0B1, NHSL3, CARMIL2, RSPH14, CIMIP2A, CLCN6, FREM2, TGDS, RAB29, SAFB, RASAL2-AS1, GPR27, ESR1, SOCS3,
FMN1, IGF1R, AOC3, CD320, SOCS2, GATA6, MIR219A1, KLF3-AS1, CXXC5, MIR4648, MS4A7, UTP18, DDX54, CILP, CST6, BRCA1, ZNF503, FEM1A, EGF, NCOA3, TERF2IP, POLR2D, AGPAT2, KCTD20, AGR3,
NPPA, EPS15L1, SP3, BAIAP2L2, SLC16A13, FOXO3, MTA1, TNFRSF14, SELE, RILPL2, RPUSD1, HR, SLC7A3, CHAT, SDC3, MYO18A, FOXL2NB, PDZD7, EIF3I, CALM3, SOX21, PES1, CDC14A, EIF4B, FAM78B,
ABCC5, AXDND1, SLCO2B1, CRH, SREBF1, RHOC, FLRT3, PTGES3, TRIM27, BTBD19, SLCO4C1, MAPK3, RFX4, IMPDH1, LOC100289473, HNF4A, BCAS2, NRIP1, TCF20, KDM2A, MRPL43, ABCG2, RBM23, FOXK1, CCDC163,
TPM3, TTC19, NCOA1, LPL, SYT3, GLI1, MYB, RAP2C, CYP27B1, XBP1, RICTOR, RALGAPA1, POU4F1, PALLD, FBLN1, RPS6KA4, SMG5, CFAP97D1, CYP2C19, MED1, HBP1, MMACHC, SLC6A2, USP5, FBXW4,
MICB, DDX5, H2AP, USP2, TRIM55, ASB2, SRC, KDR, TESC, NFX1, PAQR4, CALM2, KCNH6, LARGE1, MPG, MIR5187, GPR37L1, EP300, MIR4489, PNRC1, ASB13, TEF, GNRH1, CDKL5, TMEM95,
MIR202, BICDL3P, LOC100130264, ZNF595, PIK3R1, FOXC1, RGMA, IGF1, CALM1, JUND, PGR, ZNF718, WNT7A, MSI1, BTF3P11, MACO1, TRIM24, TMEM145, TRIM59, SMARCC2, CISH, DLG4, TMEM52, NR2F1, HSP90AB1,
ZFHX3, PRKD1, SMAD4, PNMT, SHC1, MTVR2, MED24, TCTA, TAF10, TEX35, AP2S1, TIMM21, LCK, MDK, CUL4B, NOL3, PMF1, LOC729683, BLK, TOP3A, KLF15, CCL28, CEBPB, BMP6, SERPINA1,
BCAR1, CXCL8, NDUFB8, EPB41L1, NAP1L4, PRMT1, SLC25A10, PPARG, GRIN2D, NR0B2, XK, RBM39, CYP2B7P, LINC00297, IL1R2, CUEDC1, PTH2, KDM5A, LRATD2, NT5C1A, ZEB1
